Organism: Homo sapiens
Source: miEAA, NPInter mature

microRNAs (6):
- hsa-miR-367-3p
- hsa-miR-92b-3p
- hsa-miR-363-5p
- hsa-miR-25-3p
- hsa-miR-92a-1-5p
- hsa-miR-129-5p

microRNA set: NONHSAG030982
